# Congenital primary lymphedema of Gordon

Organism: Homo sapiens
Source: Orphanet rare diseases and associated genes

A rare primary lymphedema characterized by bilateral, painless lower limb swelling present at birth. Prominent veins around the ankles and on the dorsa of the feet, dysplastic and upslanting toenails due to edema of the nailbed, and subtle dysmorphic facial features (such as high forehead, hypertelorism, depressed nasal bridge, mild bilateral ear dysplasia, and short neck) have also been described. The degree of lymphatic impairment is milder than in the otherwise clinically similar Milroy disease, as evidenced by slightly less severe lymphedema and significantly more uptake of tracers on lymphoscintigraphy.

Associated genes (1):
- VEGFC (vascular endothelial growth factor C): disease-causing germline mutation(s), PMID:30071673

Identifier: ORPHA:569821
Parent terms: is a Congenital primary lymphedema without systemic or visceral involvement
